GO term: regulation of membrane potential
Species: Drosophila melanogaster
Database: Gene Ontology annotations
Description: Any process that modulates the establishment or extent of a membrane potential, the electric potential existing across any membrane arising from charges in the membrane itself and from the charges present in the media on either side of the membrane.
Identifier: GO:0042391
Parent terms: is a regulation of biological quality
Child terms with annotated genes: action potential (10); regulation of membrane depolarization (4); regulation of membrane potential in photoreceptor cell (7); stabilization of membrane potential (3); negative regulation of membrane potential (2); positive regulation of membrane potential (2); regulation of mitochondrial membrane potential (7); membrane depolarization (3); regulation of postsynaptic membrane potential (44); modulation of excitatory postsynaptic potential (1); regulation of action potential (6)
Aspect: biological process
Evidence codes: IBA biological aspect of ancestor; IDA direct assay; IEA electronic annotation; IMP mutant phenotype; ISS sequence or structural similarity

Genes annotated directly (11):
- Adar (Adenosine deaminase acting on RNA): involved in, IMP PMID:11254668; IMP PMID:24137011
- inaF-A (inaF-A): involved in, ISS PMID:17968007
- inaF-C (inaF-C): involved in, ISS PMID:17968007
- inaF-D (inaF-D): involved in, ISS PMID:17968007
- Irk1 (Inwardly rectifying potassium channel 1): involved in, IDA PMID:11964404
- Irk2 (Inwardly rectifying potassium channel 2): involved in, IDA PMID:11964404
- Irk3 (Inwardly rectifying potassium channel 3): involved in, ISS PMID:11964404
- jus (julius seizure): involved in, IMP PMID:21451059
- na (narrow abdomen): involved in, IEA
- Nmdar1 (NMDA receptor 1): involved in, IMP PMID:15823532; IBA
- Slob (Slowpoke binding protein): involved in, IMP PMID:19846720

Genes annotated directly: involved in, IBA (17):
- eag (ether a go-go)
- nAChRalpha7 (nicotinic Acetylcholine Receptor alpha7)
- Pzl (Piezo-like)
- nAChRalpha5 (nicotinic Acetylcholine Receptor alpha5)
- nAChRbeta2 (nicotinic Acetylcholine Receptor beta2)
- nAChRalpha6 (nicotinic Acetylcholine Receptor alpha6)
- nAChRalpha2 (nicotinic Acetylcholine Receptor alpha2)
- nAChRalpha1 (nicotinic Acetylcholine Receptor alpha1)
- bves (bves)
- sei (seizure)
- Piezo (piezo)
- nAChRbeta3 (nicotinic Acetylcholine Receptor beta3)
- NtR (NtR)
- nAChRalpha3 (nicotinic Acetylcholine Receptor alpha3)
- Elk (Eag-like K[+] channel)
- nAChRbeta1 (nicotinic Acetylcholine Receptor beta1)
- nAChRalpha4 (nicotinic Acetylcholine Receptor alpha4)

Further genes annotated to more specific terms (65):
- ATPsynD (ATP synthase, subunit D)
- GluRIB (Glutamate receptor IB)
- Pink1 (PTEN-induced putative kinase 1)
- SERCA (Sarco/endoplasmic reticulum Ca(2+)-ATPase)
- GluRIIC (Glutamate receptor IIC)
- GluRIIA (Glutamate receptor IIA)
- Dref (DNA replication-related element factor)
- Ir21a (Ionotropic receptor 21a)
- DJ-1alpha (DJ-1alpha)
- Ir25a (Ionotropic receptor 25a)
- Ir75d (Ionotropic receptor 75d)
- GluRIID (Glutamate receptor IID)
- fh (frataxin)
- Eaat1 (Excitatory amino acid transporter 1)
- Ca-alpha1T (Ca[2+]-channel protein alpha[[1]] subunit T)
- Ir76b (Ionotropic receptor 76b)
- ort (ora transientless)
- Shab (Shaker cognate b)
- inaF-B (inaF-B)
- Nmdar2 (NMDA receptor 2)
- unc80 (uncoordinated 80)
- SecCl (Secretory chloride channel)
- cac (cacophony)
- para (paralytic)
- Shal (Shaker cognate l)
- park (parkin)
- Ir8a (Ionotropic receptor 8a)
- Rich (RIC1 homolog)
- KaiR1D (Kainate-type ionotropic glutamate receptor subunit 1D)
- Smn (survival motor neuron)
- sand (sandman)
- clumsy (clumsy)
- Ekar (Eye-enriched kainate receptor)
- shakB (shaking B)
- Invadolysin (invadolysin)
- Shaw (Shaker cognate w)
- Ir64a (Ionotropic receptor 64a)
- Moe (Moesin)
- Rab6 (Rab6)
- qvr (quiver)
- Ih (I[[h]] channel)
- NaCP60E (Na channel protein 60E)
- Rab3GAP1 (RAB3 GTPase activating protein subunit 1)
- sesB (stress-sensitive B)
- Sh (Shaker)
- Grd (Glycine receptor)
- GluClalpha (Glutamate-gated chloride channel subunit alpha)
- GluRIIB (Glutamate receptor IIB)
- KCNQ (KCNQ potassium channel)
- pHCl-2 (pH-sensitive chloride channel 2)
- GluRIA (Glutamate receptor IA)
- Hsc70-5 (Heat shock protein 70 cognate 5)
- pHCl-1 (pH-sensitive chloride channel 1)
- CG8916 (uncharacterized protein)
- Shawl (Shaw-like)
- SK (small conductance calcium-activated potassium channel)
- VGlut (Vesicular glutamate transporter)
- HisCl1 (Histamine-gated chloride channel subunit 1)
- CG6927 (uncharacterized protein)
- Itpr (Inositol 1,4,5,-trisphosphate receptor)
- alka (alkaliphile)
- GluRIIE (Glutamate receptor IIE)
- Grik (grik)
- Galphaq (G protein alpha subunit q)
- Ir93a (Ionotropic receptor 93a)
